USF1 (upstream transcription factor 1) (part 5 of 5)
Homo sapiens, UniBind robust binding sites

Method: ChIP-seq peaks with a well-placed motif match, within 1000 bases of a transcription start site; from most of the collection's experiments

Genes with a site, most supported first, continued:
RNU2-13P, RNA5SP85, LPIN1, MIR3681HG, ENSG00000290030, NBAS, AC130710.1, RDH14, LINC00954, TTC32, ENSG00000271991, SDC1, RHOB, ENSG00000290108, HS1BP3-IT1, ATAD2B, ENSG00000276087, NCOA1, DTNB, KIF3C, CIMIP2C, TMEM214, OST4, EMILIN1, CGREF1,
SLC5A6, ATRAID, PPM1G, NRBP1, KRTCAP3, IFT172, SUPT7L, SLC4A1AP, RNA5SP89, TRMT61B, ALK, LCLAT1, EHD3, SPAST, LTBP1, CRIM1, CRIM1-DT, FEZ2, NDUFAF7, CEBPZ, PRKD3, PRKD3-DT, QPCT, ENSG00000285925, RNU6-951P,
RPLP0P6, HNRNPLL, GALM, LINC01914, KCNG3, LOC107985876, LINC01126, THADA, PREPL, CAMKMT, LINC01833, ENSG00000274547, ENSG00000276048, LOC124907760, AC093702.1, AC093833.1, AC009236.2, ENSG00000228481, RPL36AP14, EPAS1, CRIPT, PIGF, CALM2, ENSG00000273269, AC073283.2,
MSH2, MSH6, FBXO11, LOC100506235, PSME4, AC008280.3, PRORSD1P, VRK2, AC068193.1, FANCL, AC007250.1, ENSG00000233891, BCL11A, PUS10, PEX13, USP34, USP34-DT, MIR4434, SERTAD2, RAB1A, ACTR2, ENSG00000273763, MEIS1-AS2, C1D, ANTXR1,
GFPT1, AAK1, TGFA, VAX2, ENSG00000289615, EMX1, SMYD5, PRADC1, STAMBP, WDR54, ENSG00000159239, C2orf81, INO80B, INO80B-WBP1, WBP1, MRPL53, M1AP, LOC102724497, HK2-DT, EVA1A, AC005034.5, LINC01815, SUCLG1, ENSG00000289076, TMSB10,
AC022210.2, KCMF1, ENSG00000290085, TCF7L1, CAPG, SH2D6, RN7SL251P, GNLY, IMMT, AC009309.1, MRPL35, RNF103, RMND5A, RNF103-CHMP3, ANKRD36BP2, CYP4F32P, FAM95A, ENSG00000287362, FAHD2A, ANKRD33BP1, LINC03052, ENSG00000291126, SNRNP200, KANSL3, ANKRD23,
AC092675.1, INPP4A, AC018690.1, LONRF2, RNF149, MIR5696, ENSG00000281162, IL1R2, SLC9A2, ENSG00000277527, MRPS9-AS1, TSLIG2, ENSG00000272994, ENSG00000230353, ST6GAL2, AC096669.1, SULT1C2, GCC2-AS1, CCDC138, SH3RF3, MIR4266, ENSG00000230603, MTLN, AC017002.6, MERTK,
ENSG00000278962, TTL, CKAP2L, LOC124907871, IL37, ACTR3, ACTR3-AS1, RN7SL111P, SCTR-AS1, TFCP2L1, GYPC, BIN1, ERCC3, AC068282.1, AC068282.2, PROC, MYO7B, ENSG00000272789, UGGT1, ENSG00000289982, AC012451.1, ENSG00000284659, SMPD4BP, MZT2A, LINC03124,
MIR3679, MANEALP1, AC013437.1, AC079163.1, EPC2, LYPD6B, RBM43, NEB, AC097448.1, ARL5A, ARL6IP6, PRPF40A, RPRM, ACVR1C, DAPL1, TANK, ENSG00000224467, SCN2A, GALNT3, AC009495.3, FASTKD1, MYO3B-AS1, ERICH2, GORASP2, SLC25A12,
ENSG00000232555, ITGA6, SP3, RN7SL65P, CIRSR, SCRN3, WIPF1, AC010894.3, AGPS, AGPS-DT, PDE11A, OSBPL6, ITGA4, DNAJC10, LINC01090, ENSG00000276828, ASNSD1, ASDURF, ENSG00000286165, HIBCH, MFSD6, ENSG00000290089, NAB1, AC006460.2, MYO1B,
MYO1B-AS1, CAVIN2, LINC01827, SLC39A10, HECW2, C2orf69, LOC101927687, SPATS2L, KCTD18, SGO2, ENSG00000291279, BZW1, BZW1-AS1, NIF3L1, PPIL3, TMEM237, AC007279.2, ENSG00000223825, ENSG00000226261, AC064836.2, BMPR2, AC064836.3, CARF, WDR12, NBEAL1,
CD28, PARD3B, NRP2, INO80D, ZDBF2, FASTKD2, MDH1B, RNU6-664P, ENSG00000213082, ENSG00000288732, BARD1, SNHG31, ABCA12, ENSG00000216721, XRCC5, LOC107985984, IGFBP2, ENSG00000233143, ARPC2, CTDSP1, USP37, CNOT9, CDK5R2, GLB1L, DNAJB2,
CHPF, TMEM198, INHA, OBSL1, STK11IP, EPHA4, FAM124B, DOCK10, AGFG1, MIR5703, DAW1, ENSG00000183514, LOC124907995, TRIP12, FBXO36, AC009950.1, ENSG00000230385, AC017104.3, COPS7B, PDE6D, NPPC, AC068134.2, EIF4E2, TIGD1, MIR5001,
ENSG00000237126, KCNJ13, MROH2A, MSL3P1, ENSG00000279809, ENSG00000280744, RNU1-31P, DRC11, LRRFIP1, ESPNL, ENSG00000279484, ILKAP, AC023787.1, ENSG00000219159, KIF1A, MAB21L4, CROCC2, NEU4, LOC124905349, ENSG00000235151, PDCD1, ENSG00000237940, AL034548.1, SOX12, NRSN2,
TRIB3, TCF15, SRXN1, RSPO4, PSMF1, C20orf202, SDCBP2, ENSG00000234282, CPXM1, PTPRA, MRPS26, ATRN, SPEF1, RPL21P2, AL356414.1, ADRA1D, PRNP, SLC23A2, CDS2, CRLS1, MCM8-AS1, FERMT1, ANKEF1, MKKS, SLX4IP,
JAG1, BTBD3, SEL1L2, MACROD2, SNRPB2, AL034428.1, SEC23B, DTD1, NAA20, INSM1, ENSG00000225803, RPS15AP1, FOXA2, ENSG00000230492, AL049651.2, CD93, AL109954.2, PYGB, ENSG00000226465, REM1, DEFB124, MCTS2, RNU1-94P, RNA5SP481, KIF3B,
ENSG00000287850, NOL4L, BPIFB4, SNTA1, ZNF341, LOC124904890, CHMP4B, ZNF341-AS1, PIGU, AL356652.1, UQCC1, RNU6-759P, CPNE1, RBM12, DLGAP4, TGIF2, DLGAP4-AS1, RBL1, AL136172.1, CTNNBL1, TGM2, SNORA71D, SACK1D, MAFB, GDAP1L1,
MIR3646, SYS1, SYS1-DBNDD2, WFDC2, RNU6ATAC38P, TNNC2, SNX21, SLC12A5, NCOA5, RPL13P2, ELMO2, AL133520.1, EYA2-AS1, MIR3616, ENSG00000289848, RNU6-563P, PREX1, SNAP23P1, ZFAS1, PEDS1-UBE2V1, CEBPB, CEBPB-AS1, RIPOR3, MIR3194, NFATC2,
BCAS1, CYP24A1, TFAP2C, RAE1, AL109955.2, ENSG00000124097, ENSG00000237121, ENSG00000284985, AL035250.2, SYCP2, LSM14B, ENSG00000289236, PSMA7, SS18L1, LAMA5, RBBP8NL, MIR133A2, ENSG00000273812, ENSG00000289634, ENSG00000223669, LINC00659, TCFL5, SLC17A9, ENSG00000272259, ENSG00000225978,
HAR1B, ENSG00000274915, NKAIN4, ARFGAP1, PTK6, GMEB2, MHENCR, STMN3, ARFRP1, ZGPAT, ENSG00000273154, LIME1, DNAJC5, OPRL1, RGS19, PCMTD2, NRIP1, USP25, MIR99AHG, AP001172.2, CXADR, BTG3, ENSG00000233236, MRPL39, APP,
APP-DT, ADAMTS1, RWDD2B, SOD1, ENSG00000234509, HUNK, EVA1C, RNA5SP490, SYNJ1, PAXBP1, EPCIP-AS1, LINC01690, IFNAR1, ENSG00000289238, ENSG00000234703, CBR3-AS1, MORC3, AP000692.2, SIM2, HLCS-AS1, ERG, ENSG00000205622, ENSG00000288266, RIPK4, ENSG00000289513,
SLC37A1, AP001626.1, NDUFV3, AP001046.1, MIR6070, AP001053.1, PFKL, CFAP410, AP001062.2, AP001063.1, ENSG00000230061, KRTAP10-3, UBE2G2, ENSG00000236519, SLX9, LINC01547, ADARB1, LINC00316, COL18A1-AS2, LINC01694, AJ011931.2, AP001469.3, PCNT, LOC128092249, PRMT2,
ENSG00000226160, GAB4, AC007666.2, AC016026.2, MICAL3, BCRP7, DGCR5, ENSG00000283583, ENSG00000283366, ENSG00000231086, ESS2, SLC25A1, ENSG00000286367, AC000068.3, CLDN5, RPL8P5, MIR4761, LINC00896, RTN4R, DGCR6L, AC007663.3, MED15, CRKL, P2RX6, SDF2L1,
PPIL2, MPPE1P2, PPM1F, ENSG00000224086, ENSG00000233720, ENSG00000224465, IGLV7-46, ENSG00000232603, ZNF280B, ENSG00000232350, IGLV2-23, GNAZ, RSPH14, RAB36, BCR, BCRP8, ZDHHC8BP, AP000345.3, CHCHD10, CABIN1, LRP5L, CRYBB2P1, AL008721.2, GRK3, GRK3-AS1,
AL022329.3, AL008638.4, RNU6-1219P, NEFH, AC000035.1, ASCC2, LOC105372988, ENSG00000289846, LIF-AS1, LIF, CASTOR1, MORC2-AS1, SMTN, PLA2G3, PATZ1, ENSG00000213888, DRG1, EIF4ENIF1, AL096701.4, YWHAH, SLC5A1, Z82244.1, RASD2, MIR6819, MYH9,
TXN2, LOC100500719, NCF4, LOC100506271, PDXP-DT, PDXP, SOX10, BAIAP2L2, ENSG00000286144, DMC1, CBX7, AL031590.1, LOC124905119, CACNA1I, SACK1F, ENSG00000261202, MRTFA, L3MBTL2, ZC3H7B, TOB2, ENSG00000289841, DESI1, XRCC6, SNU13, C22orf46P,
CCDC134, MIR33A, SHISA8, SMIM45, AL021878.2, ARFGAP3, PACSIN2, BIK, TSPO, SCUBE1-AS2, SCUBE1-AS1, PARVG, SIRAL2, ENSG00000235159, ENSG00000289044, ALG12, CRELD2, NCAPH2, LMF2, CIMAP1B, ARSA, ENSG00000289244, LINC01266, CRBN, LRRN1,
EDEM1, AC026202.3, OGG1, RPUSD3, CIDEC, AC022007.1, IRAK2, LINC00852, AC018495.1, MKRN2, RAF1, ENSG00000290072, IQSEC1, HDAC11, HDAC11-AS1, LINC00620, SLC6A6, GRIP2, NR2C2, FGD5-AS1, RBSN, ENSG00000289750, SH3BP5-AS1, HACL1, ENSG00000236380,
RPL15, ENSG00000289130, THRB, ENSG00000228791, AC099535.2, CMC1, RBMS3, RBMS3-AS1, DYNC1LI1, UBP1, LRRFIP2, ENSG00000290046, RPS16P4, MIR26A1, OXSR1, ACVR2B-AS1, WDR48, SCN11A, GORASP1, TTC21A, LOC105377035, AC099332.1, AC099541.1, CTNNB1, TRAK1,
RPL7AP83, SS18L2, SEC22C, ENSG00000289558, NKTR, ENSG00000271192, AC006058.1, ENSG00000280435, ZNF35, EXOSC7, ZDHHC3, CDCP1, LARS2, FYCO1, ENSG00000288717, CCRL2, CCR5AS, LINC02009, LRRC2-AS1, ENSG00000288718, AC104304.3, ALS2CL, ENSG00000188086, ENSG00000206549, ENSG00000226074,
ENSG00000284672, CCDC12, CSPG5, SMARCC1, VPS26BP1, UCN2, COL7A1, SLC25A20, ARIH2, ARIH2OS, NDUFAF3, MIR191, QRICH1, USP4, TCTA, ENSG00000290318, DAG1, ENSG00000235120, GNAI2, SEMA3B, ENSG00000232352, HYAL3, NAA80, HYAL1, RASSF1-AS1,
AC096920.1, ENSG00000280003, STAB1, NT5DC2, GLT8D1, SPCS1, DCP1A, CHDH, IL17RB, FLNB, PXK, KCTD6, AC116036.2, PTPRG, ATXN7, SCAANT1, ADAMTS9-AS2, AC114401.1, TAFA4, UBA3, FOXP1, ENSG00000270562, GPR27, ENSG00000285708, AC104435.2,
ENSG00000242960, ENSG00000213300, MIR4444-2, AC117481.1, CGGBP1, C3orf38, NSUN3, DHFR2, ST3GAL6, ENSG00000184220, AC129803.1, NIT2, TOMM70, LNP1, TFG, RNU6-865P, SENP7, LINC00636, CD47, LINC01215, MYH15, MORC1, GTPBP8, AC074044.1, ZDHHC23,
AC128687.2, ZBTB20, COX17, GOLGB1, ENSG00000288868, ILDR1, CD86, FAM162A, MIX23, PARP15, SEC22A, UMPS, ENSG00000288713, MIR5092, ZNF148, ENSG00000289324, SNX4, OSBPL11, SLC41A3, SLC41A3-AS1, ALDH1L1, ALDH1L1-AS2, PLXNA1, MIR7976, PODXL2,
ENSG00000285600, MGLL, SEC61A1, EEFSEC, RUVBL1, ENSG00000239405, ENSG00000206417, PLXND1, TMCC1, TMCC1-DT, ENSG00000249846, FAM86HP, ASTE1, NEK11, NUDT16L2P, NUDT16-DT, ENSG00000289118, CPNE4, BFSP2-AS1, SRPRB, AC080128.2, RYK, ENSG00000240006, PPP2R3A, DBR1,
MRAS, FAIM, PRR23A, PXYLP1, ENSG00000288585, LRRC78P, ATP1B3, GK5, XRN1, ATR, PCOLCE2, DIPK2A, RNA5SP144, ZIC1, HLTF, HLTF-AS1, TM4SF1, TM4SF1-AS1, WWTR1, WWTR1-AS1, COMMD2, ENSG00000278234, SERP1, EIF2A, SELENOT,
LOC101928105, MBNL1, ARHGEF26, ARHGEF26-AS1, MISO1, GMPS, LINC02029, SLC66A1LP, MLF1, MLF1-DT, SCHIP1, C3orf80, IL12A-AS1, PDCD10, SERPINI1, ENSG00000206120, MECOM, TERC, Telomerase-vert, MYNN, SEC62, FHL1P1, GPR160, SKIL, CLDN11,
ENSG00000285218, ENSG00000289233, NAP1L5P1, ECT2, LOC124900562, PIK3CA, MFN1, MAP6D1, PARL, RPSAP31, ENSG00000283765, ABCC5-AS1, HTR3D, EIF2B5, ENSG00000272721, VWA5B2, PSMD2, EPHB3, ENSG00000288576, SENP2, DGKG, LINC02052, GPS2P2, EIF4A2, AC112907.3,
P3H2, P3H2-AS1, IL1RAP, FGF12, ENSG00000286624, AC069421.3, LINC02026, ENSG00000232874, HES1, LINC02048, ENSG00000214145, LINC01972, LINC01968, AC069213.1, MUC20, ENSG00000290762, LINC00885, ENSG00000289219, RN7SL738P, PAK2, MELTF-AS1, LOC105374308, AC128709.3, RUBCN, LRCH3,
ENSG00000236246, PDE6B, GAK, FGFRL1, CTBP1, CTBP1-DT, NELFA, ZFYVE28, CFAP99, RNF4, MSANTD1, RGS12, RPL7AP29, RN7SKP113, CRMP1, ENSG00000289414, JAKMIP1-DT, WFS1, MRFAP1L2, LINC02482, AC104825.1, ACOX3, CPZ, FAM86MP, AC105916.1,
HS3ST1, ENSG00000287778, AC025539.1, RAB28, ENSG00000246095, ENSG00000250634, ZBED11, ENSG00000288606, FGFBP1, PROM1, AC104656.1, QDPR, NCAPG, DCAF16, PPARGC1A, CCDC149, ZCCHC4, ANAPC4, SLC34A2, AC092436.3, TBC1D19, ARAP2, ARAP2-AS1, PGM2, LOC105374409,
TMEM156, RFC1, LIAS, RPL9, UGDH, UGDH-AS1, ENSG00000271278, RHOH, COX7B2, SLC10A4, OCIAD1, OCIAD2, ERVMER34-1, FIP1L1, ENSG00000282278, ENSG00000272969, NMU, AC110611.1, REST, POLR2B, NOA1, ANKRD17, PF4V1, MTHFD2L, AC093677.2,
EREG, AREG, NUP54, ENSG00000286074, SEPTIN11, ENSG00000289586, CNOT6L, MRPL1, ANXA3, AC112253.1, PRKG2, HPSE, ABRAXAS1, CDS1, C4orf36, HSD17B11, SPP1, HERC6, PYURF, PIGY, PIGY-DT, CCSER1, ATOH1, BMPR1B, ENSG00000249599,
ADH5, LOC100507053, ENSG00000224207, SLC9B1, SLC9B2, AC004053.1, TET2, ARHGEF38, ENSG00000250522, GSTCD, INTS12, TBCK, AIMP1, LEF1, ENSG00000249465, SEC24B, SEC24B-AS1, PRSS12, ENSG00000291201, METTL14, METTL14-DT, SEC24D, GTF2IP12, ENSG00000291203, CCNA2,
AFG2A, NUDT6, SPRY1, ENSG00000248491, HSPA4L, PLK4, LARP1B, AC078850.2, SCLT1, C4orf33, PCDH10, PCDH10-DT, ENSG00000196951, RNY1P14, TBC1D9, ENSG00000273472, LINC02432, INPP4B, USP38, USP38-DT, AC097658.3, GAB1, SMARCA5, ENSG00000245112, LINC02266,
SMAD1, C4orf51, TMEM184C, ENSG00000251298, ARHGAP10, ENSG00000287292, LINC02273, FHDC1, ENSG00000287642, TRIM2, ENSG00000288637, ETFDH, RAPGEF2, MIR3688-1, MIR3688-2, TKTL2, KLHL2, PALLD, AC080188.1, CBR4, ENSG00000251445, AADAT, AC093849.3, SPATA4, SPCS3,
ENSG00000289149, ENSG00000251504, ENSG00000177822, AC108142.1, WWC2, WWC2-AS2, TRAPPC11, RWDD4, AC074194.1, ENSG00000249096, AC099343.2, CASP3, PRIMPOL, SLED1, ACSL1, SNX25, CFAP97, SORBS2, FAM149A, BRD9, TRIP13, ENSG00000248949, MIR4635, ENSG00000279908, LPCAT1,
ENSG00000188002, SDHAP3, LOC124901165, AC126768.3, MTRR, FASTKD3, AC116361.1, LINC02226, MIR4458HG, AC091965.1, ENSG00000279075, ROPN1L, ENSG00000250600, LINC02212, ENSG00000250106, OTULIN, OTULIN-DT, ENSG00000250247, RETREG1, MYO10, LOC646012, H3Y1, RNU6-358P, MIR4279, ZFR,
AC034223.1, TARS1, ENSG00000249572, AMACR, ENSG00000289791, CPLANE1, CPLANE1-AS1, EGFLAM-AS1, LIFR, LIFR-AS1, OSMR, ENSG00000249740, C9, PRKAA1, ENSG00000288911, RPL37, TMEM267, AC114956.3, FST, PLPP1, ANKRD55-AS1, ACTBL2, PDE4D, DEPDC1B, ENSG00000287434,
IPO11, RPL35AP14, ENSG00000217416, SHISAL2B, LOC124900212, LOC105379003, ENSG00000250313, ENSG00000248803, MAST4, ENSG00000229666, CD180, TILRLS, SLC30A5, KGD4, OCLN, BDP1, CARTPT, ENSG00000249085, BTF3, ENSG00000272525, LINC01332, AC116337.4, RPL27AP5, HMGCR, AC008897.2,
POC5, F2RL1, ENSG00000289924, AGGF1, ENSG00000285000, TBCA, SCAMP1, SCAMP1-AS1, ENSG00000250258, FAM151B, FAM151B-DT, CKMT2, ENSG00000214857, ATG10, RASA1, CCNH, ENSG00000285190, NR2F1-AS1, SLF1, KIAA0825, AC025766.1, ERAP1, LNPEP, AC009126.1, ENSG00000251513,
CHD1, LOC100289230, SLCO4C1, LINC00492, PAM, GIN1, PPIP5K2, AC091917.2, AC010261.1, CCDC112, ATG12, AP3S1, DMXL1, ENSG00000249494, TNFAIP8, HSD17B4, PRDM6, PRDM6-AS1, CSNK1G3, ENSG00000288766, MARCHF3, C5orf63, ENSG00000279446, FBN2, SLC27A6,
ENSG00000251680, AC063976.1, MIR6830, SLC22A5, MIR3936HG, SHROOM1, ENSG00000248245, C5orf15, TCF7, PPP2CA, MIR3661, ENSG00000270177, ENSG00000272772, XTBD1, PITX1-AS1, AC026691.1, LOC107986453, TGFBI, VTRNA2-1, Vault-3, HNRNPA0, NME5, BRD8, KIF20A, ENSG00000120709,
KDM3B, EGR1, ENSG00000289267, SNORD63, CTNNA1, CTNNA1-AS1, MATR3, MZB1, PROB1, SPATA24, UBE2D2, HBEGF, WDR55, HARS2, HARS1, VTRNA1-1, ENSG00000292256, PCDHA12, ENSG00000278915, TAF7, ENSG00000288095, PCDHGC3, DELE1, NR3C1, MIR5197,
YIPF5, KCTD16, SH3RF2, SPINK9, AC008627.1, RNU6-732P, CSNK1A1, MIR378A, ENSG00000241907, CAMK2A, NDST1, GM2A, CLMAT3, G3BP1, MIR1303, HAVCR1, THG1L, LOC124901122, LINC02159, ENSG00000253978, WWC1, RARS1, ENSG00000254192, AC011389.2, SPDL1,
ENSG00000253269, ENSG00000288615, LINC01366, ENSG00000253858, ENSG00000213393, FBXW11, ENSG00000288799, LINC01944, ENSG00000289170, ENSG00000288737, AC008429.3, NKX2-5, ENSG00000289493, ENSG00000253959, ENSG00000253428, SFXN1, HRH2, ENSG00000289731, ENSG00000290935, CEP192P1, AC139493.2, ARL10, CLTB, FAF2, UIMC1,
PFN3, TMED9, NHP2, ENSG00000289726, PHYKPL, ZNF354A, ZNF354C, AC109479.3, HNRNPH1, HMGB3P22, SQSTM1, MRNIP, MRNIP-DT, CNOT6, LINC01962, ENSG00000250222, RACK1, SNORD95, TRIM52, ENSG00000248275, DUSP22, ENSG00000287265, GMDS, GMDS-DT, SERPINB1,
SERPINB6, ENSG00000272277, TUBB2A, AL445309.1, SLC22A23, ECI2, ECI2-DT, AL136309.4, KU-MEL-3, ENSG00000218868, LY86, AL031123.5, ENSG00000288860, AL139095.5, DSP, TFAP2A, SMIM13, ERVFRD-1, TMEM170B, EDN1, LOC100130357, ENSG00000237786, ENSG00000234261, RN7SL332P, CAP2,
FAM8A1, ENSG00000286885, TPMT, KDM1B, ENSG00000218976, AL022726.1, MRS2, ENSG00000288851, CARMIL1, LINC02980, H4C1, H4C2, H3C2, H2AC4, H1-2, H2BC5, ENSG00000289117, H4C4, H4C5, H4C8, ENSG00000289447, ENSG00000290055, LOC105374988, LINC00240, ENSG00000287966,
RPL10P2, PRSS16, POM121L2, ZNF391, ZNF184, AL021918.5, LINC01012, H2BC13, H2AC13, ENSG00000217862, OR2B2, ENSG00000226314, ZSCAN12, ZNF311, SNORD32B, RPP21, NRM, MDC1, FLOT1, ENSG00000272273, IER3, RN7SKP186, GTF2H4, ENSG00000288473, VARS2,
POU5F1, ENSG00000228432, HLA-B, AL671883.3, MICA-AS1, APOM, BAG6, MSH5, CLIC1, MSH5-SAPCD1, LSM2, ZBTB12, HLA-DMA, ENSG00000248993, ENSG00000237398, ENSG00000230313, MIR219A1, RING1, ENSG00000288751, RGL2, ENSG00000289100, LINC00336, IP6K3, ENSG00000288879, MIR6835,
ATP6V1FP1, DEF6, ENSG00000288747, BNIP5, KCTD20, PXT1, CDKN1A, DINOL, GLO1, ENSG00000218986, RPL23P6, TUBBP9, BYSL, MED20, ENSG00000288721, BICRAL, RPL7L1, GNMT, PEX6, AL136304.1, SRF, ENSG00000245261, ABCC10, YIPF3, POLR1C,
XPO5, POLH, GTPBP2, MRPS18A, LOC105375070, TMEM63B, MRPL14, HSP90AB1, DRC5, AARS2, CDC5L, ENSG00000237530, RUNX2, ENPP5, ENSG00000164393, RN7SKP116, ENSG00000216835, EFHC1, SREK1IP1P2, SOD1P1, LINC01564, SACK1B, HMGCLL1, ZNF451, BAG2,
ENSG00000226803, KHDRBS2, SCAT8, LOC100128293, LMBRD1, FAM135A, FAM135A-AS1, SDHAF4, B3GAT2, RIMS1, DDX43, OOEP, SENP6, HMGN3, HMGN3-AS1, BCKDHB, TENT5A, LAP3P1, ME1, ENSG00000237874, RIPPLY2, SNX14, SNHG5, RNGTT, ENSG00000280277,
ENSG00000289931, PM20D2, PM20D2-AS1, TUBB3P1, UBE2J1, BACH2, ENSG00000260271, MANEA, MANEA-DT, POU3F2, FBXL4, USP45, ENSG00000218173, CRYBG1, AL356859.1, ENSG00000289020, RNU6-117P, MTRES1, ENSG00000280135, CEP57L1, RNY3P11, SMPD2, PPIL6, SLC16A10, Z97989.1,
RFPL4B, NT5DC1, LOC124901385, GOPC, CEP85L, ENSG00000272714, GJA1, PKIB, ENSG00000286299, NCOA7, HINT3, CENPW, ARG1, RPS12, Z84486.1, HBS1L, LOC124901405, LOC124901407, AHI1, AHI1-DT, MTFR2, MAP7, MAP7-AS1, AL135902.2, IL20RA,
AL591468.2, HEBP2, ENSG00000215878, AL355596.1, VTA1, NMBR, ADGRG6, HIVEP2, ENSG00000232618, ENSG00000229017, PHACTR2-AS1, LTV1, SF3B5, STXBP5-AS1, STXBP5, SAMD5, KATNA1, PCMT1, RAET1E, RAET1G, ESR1, FBXO5, AL080276.2, MTRF1L, IPCEF1,
SNX9-AS1, AL360169.1, EZR, EZR-AS1, AL627422.2, LOC112267968, SOD2, ACAT2, SOD2-OT1, DKFZp451B082, Z97205.2, MPC1, ENSG00000261420, RPS6KA2, RNASET2, ENSG00000249141, ENSG00000289838, FRMD1, AL606970.5, AL606970.1, AL136129.1, THBS2, WDR27, C6orf120, ENSG00000285733,
PHF10, AL354892.1, AL354892.2, LOC101929614, ENSG00000227508, ENSG00000288829, PDCD2, CHLSN, MICALL2, ENSG00000225981, AC074389.3, ELFN1-AS1, BRAT1, SDK1, RBAKDN, MIR589, FBXL18, AC006483.2, FSCN1, RNF216-IT1, RNF216, AC004895.1, USP42, FAM220A, SMIM10L3,
KDELR2, GRID2IP, INTS15, ZNF853, CCZ1B, C1GALT1, RPA3, UMAD1, ENSG00000283549, NXPH1, ENSG00000283117, COXFA4, AC007029.1, ENSG00000226827, AC011891.2, BZW2, TSPAN13, HDAC9, AC003986.3, POLR1F, RPL21P75, MACC1-OT1, CDCA7L, RPL12P10, KLHL7,
ENSG00000230658, FAM221A, AC006026.3, AC005165.3, HNRNPA2B1, SNX10-AS1, ENSG00000286507, HOXA2, HOXA6, HOXA-AS3, ENSG00000272801, ENSG00000273433, HOXA10, HOXA10-HOXA9, HOXA13, ENSG00000243766, ENSG00000276609, AC004549.1, CPVL, ENSG00000235669, PLEKHA8, MTURN, LOC105375216, ENSG00000223419, MINDY4,
RNU6-438P, DPY19L2P1, SEPTIN7, SEPTIN7-DT, TRGJP, TARP, RALA, AC004837.4, ENSG00000226220, AC005160.1, HECW1, AC005537.1, COA1, BLVRA, ENSG00000229497, PGAM2, AC017116.1, POLM, GCK, YKT6, CAMK2B, TMED4, AC004938.2, ZMIZ2, CCM2,
FASTKD4, SYSRN, IGFBP1, IGFBP3, SEC61G, SEC61G-DT, ENSG00000230564, ENSG00000289108, ENSG00000224365, CRCP, ENSG00000290090, TMEM248, NSUN5, ENSG00000225969, ABHD11, CLDN3, RFC2, CCL24, POR, MIR4651, SNORA14A, YWHAG, ZP3, SEMA3E, SOCS5P1,
TMEM243, AC003991.1, DPY19L2P4, STEAP1, STEAP2, STEAP2-AS1, ENSG00000105793, ENSG00000280440, CLDN12, ENSG00000273299, FZD1, ANKIB1, KRIT1, ENSG00000285953, ENSG00000289027, ERVW-1, PEX1, RBM48, FAM133B, ENSG00000278388, BET1, ATP5PBP2, ENSG00000279067, MIR591, ASNS,
BHLHA15, TECPR1, ZSCAN25, CYP3A43, TRIM4, ZSCAN21, COPS6, MBLAC1, AC073842.2, AGFG2, SAP25, LRCH4, FBXO24, POP7, SRRT, NAT16, ZNHIT1, LINC01007, CUX1, ENSG00000278586, PRKRIP1, LRRC17, NAPEPLD, ORC5, LHFPL3-AS1,
KMT2E, ENSG00000239569, ATXN7L1, SYPL1, CCDC71L, LINC02577, PNPLA8, SAMTOR, GPR85, ENSG00000279086, KCND2, MIR592, GRM8, MIR593, AC018635.2, HILPDA, HILPDA-AS1, ENSG00000273184, IMP3P2, CALU, LOC392787, TNPO3, SMO, NRF1, AC078846.1,
MIR96, MIR183, ENSG00000290319, ENSG00000277269, AC058791.1, MKLN1-AS, PODXL, AGBL3, FAM180A, AC015987.1, CREB3L2-AS1, TRIM24, ZC3HAV1, UBN2, AC083880.1, DENND2A, MRPS33, PRSS37, TRBV7-6, TRBV28, TMEM139, RN7SL535P, ENSG00000272619, TAS2R62P, ENSG00000270729,
CNTNAP2, AC006974.2, EZH2, ZNF425, RN7SL521P, LOC155060, AC073314.1, ZNF777, ZNF746, ZNF862, GIMAP4, ENSG00000289052, NOS3, AC010973.1, CDK5, CHPF2, PRKAG2-AS2, LOC124900247, PAXIP1, PAXIP1-DT, ENSG00000217825, LOC105375589, LINC00244, LMBR1, MNX1,
ENSG00000243479, UBE3C, LOC105375610, ENSG00000289418, DYNC2I1, TDRP, ERICH1, CLN8-AS1, AC018398.1, ENSG00000233531, FAM86B3P, AC087269.3, ENSG00000254367, TNKS, AF131215.4, AF131216.5, ENSG00000269954, FDFT1, AC069185.1, ENSG00000289145, VPS37A, CNOT7, NAT2, PSD3, CSGALNACT1-AS1,
LZTS1-AS1, XPO7, HR, HRURF, PPP3CC, SORBS3, RHOBTB2-AS1, CHMP7, R3HCC1, SLC25A37, NKX2-6, AC012574.1, DOCK5, ENSG00000287185, DPYSL2, EPHX2, CLU, LOC100130612, ZNF395, GSR, UNC5D, PLPBP, ASH2L, SFRP1, GOLGA7,
ANK1, AC103843.1, THAP1, ENSG00000286837, RNF170, HOOK3, MIR4469, PRKDC, PCMTD1, ENSG00000228801, ALKAL1, RGS20, ENSG00000270980, XKR4, TGS1, TMEM68, LYN, LINC01606, LOC101929488, CHD7, GGH, AC084082.1, MYBL1, SGK3, LOC100288001,
CSPP1, COPS5, TRAM1, LACTB2-AS1, UBE2W, ENSG00000258677, ENSG00000286113, TMEM70, LOC105375903, AC062004.1, AC016240.1, AC036214.2, PAG1, FABP5, ENSG00000254027, FABP9, FABP4, ENSG00000237264, ENSG00000253374, ZFAND1, WWP1, CPNE3, RMDN1, DCAF4L2, DECR1,
LOC124906712, C8orf88, PIP4P2, MIR4661, FLJ46284, TRIQK, CDH17, VIRMA, VIRMA-DT, ENSG00000261437, ESRP1, CCNE2, UQCRB-AS1, SDC2, KCNS2, COX6C, AC105328.1, RNF19A, RNU6-1092P, YWHAZ, LINC02844, RN7SL563P, GRHL2, GRHL2-DT, ENSG00000289048,
RRM2B, ENSG00000253633, AC025370.1, CTHRC1, DCSTAMP, ANGPT1, LINC01609, TAF2, AP005717.2, DEPTOR, ENSG00000245330, MTBP, MRPL13, SNTB1, ENSG00000272502, HAS2, LOC124902013, AC068228.3, NTAQ1, FAM91A1, ENSG00000253227, TYW2, RNF139, RNF139-DT, ENSG00000253111,
LOC105375750, ENSG00000253543, MYC, ENSG00000278324, LINC02912, LOC124902022, ENSG00000229140, MIR7848, ENSG00000225259, PTK2, DENND3-AS1, ENSG00000280035, SLC45A4, AC100803.3, LOC124900270, ARC, ENSG00000289411, LY6K, LYNX1, LYNX1-SLURP2, LY6E, ENSG00000247317, ENSG00000264668, RNU6-220P, ENSG00000255050,
ZNF623, GRINA, CYC1, CATSPERQ, ENSG00000271698, FBXL6, VPS28, FOXH1, ARHGAP39, ZNF251, MIR6850, ZNF250, ZNF252P-AS1, ZNF252P, DOCK8, DOCK8-AS1, SMARCA2, VLDLR, VLDLR-AS1, AL137071.1, GLIS3-AS1, PLPP6, KLF4P1, PDCD1LG2, ERMP1,
GLDC, ACTG1P14, MPDZ, AL162386.2, CDCA4P1, PSIP1, CCDC171, KLHL9, TUSC1, IFT74, PLAA, MOB3B, ENSG00000285103, KCTD10P1, ACO1, DNAJA1, SMU1, AL356489.4, DCAF12, NUDT2, KIF24, DNAI1, FAM219A, PHF24, STOML2,
SPAG8, HRCT1, GNE, RNF38, RNU6-677P, SHB, LINC01506, PIP5K1B, FXN, ENSG00000285130, TJP2, BANCR, ENTREP1, APBA1, AL162412.1, SMC5, ENSG00000268364, ENSG00000289159, ENSG00000229814, GDA, AL135924.2, ZFAND5, ENSG00000288865, ALDH1A1, C9orf40,
ENSG00000203321, CARNMT1, PRUNE2, VPS13A, VPS13A-AS1, LOC101927450, RASEF, AL499602.1, FRMD3, KIF27, RMI1, AL353743.2, KIF27P2, GOLM1, AL161447.2, ENSG00000234575, ENSG00000287750, ENSG00000225511, ENSG00000290644, BEND3P2, IPPK, FAM120A, FAM120AOS, ENSG00000289031, MIR548AU,
BARX1-DT, LINC02603, AL161729.2, AL161729.1, CDC14B, ENSG00000235494, FOXE1, PTCSC2, CORO2A, GALNT12, LOC124902229, ENSG00000271086, STX17, ENSG00000255145, ZNF189, MRPL50, ALDOB, ENSG00000270982, NIPSNAP3A, FSD1L, LOC100288416, ELP1, ABITRAM, TMEM245, DNAJC25,
DNAJC25-GNG10, LRRC37A5P, SHOC1, UGCG, PTBP3, SLC46A2, ZNF883, ENSG00000291094, FKBP15, SLC31A1, RGS3, KIF12, TNFSF15, TRIM32, ASTN2, FBXW2, B3GALT9, CUTALP, C5, CNTRL, RAB14, RN7SL187P, KRT18P67, NEK6, ENSG00000235332,
GAPVD1, ENSG00000287782, PBX3, ENSG00000229582, LOC101929116, LRSAM1, RPL12, NIBAN2, TOR2A, DPM2, EEIG1, LCN2, BBLN, GOLGA2, SWI5, SLC27A4, URM1, DYNC2I2, ZDHHC12, ENSG00000223478, ENDOG, LRRC8A, KYAT1, PHYHD1, CRAT,
PRRX2, PTGES, TOR1B, FNBP1, AL136141.1, PRDM12, LAMC3, NUP214, ENSG00000289000, AK8, SPACA9, MED22, RPL7A, SLC2A6, ADAMTSL2, VAV2, ENSG00000279929, RXRA, MIR4669, LOC105376314, OBP2A, PAEP, LINC01502, ENSG00000238058, ENSG00000279813,
CCDC187, DKFZP434A062, SNAPC4, LINC01451, EGFL7, AGPAT2, DIPK1B, ENSG00000274356, LCN8, ENSG00000272679, ENSG00000273066, TRAF2, MIR4479, LCN12, ENSG00000148362, ABCA2, SSNA1, ANAPC2, NELFB, NRARP, ARRDC1, ENSG00000283411, EHMT1, ARRDC1-AS1, CACNA1B-AS2,
AL672277.1, ENSG00000169093, AKAP17A, ENSG00000169084, ZBED1, ARSD, ENSG00000228543, SHROOM2, MID1, ENSG00000291314, HCCS, HCCS-DT, OFD1, TRAPPC2, GPM6B, PIGA, CTPS2, RBBP7, REPS2, SH3KBP1, SMS, SAT1, SAT1-DT, LOC127933115, KLHL15,
EIF2S3, ARX, TAB3, RPGR, AF241728.1, ENSG00000289127, LINC01282, MIR1587, MED14, ENSG00000234636, ENSG00000237661, DUSP21, CHST7, NDUFB11, RBM10, USP11, AL591503.1, UXT, UXT-AS1, ENSG00000235350, FTSJ1, SUV39H1, HDAC6, ERAS, PQBP1,
TIMM17B, ENSG00000279155, TFE3, ENSG00000280116, ENSG00000289245, PLP2, CCDC22, NUDT11, ENSG00000270497, TSPYL2, ENSG00000232765, FAAH2, SPIN4, AMER1, AL356317.2, ZC3H12B, AL034397.2, MIR223HG, VSIG4, OPHN1, ERCC6L, FTX, ENSG00000277922, ABCB7, APOOL,
LOC124905233, CSTF2, CENPI, BTK, RPL36A, RPL36A-HNRNPH2, ARMCX5, ARMCX5-GPRASP2, TCEAL5, ENSG00000231728, SLC25A53, DNAAF6, NUP62CL, FRMPD3, DANT2, IL13RA1, PGRMC1, UPF3B, RNF113A, NDUFA1, AC002377.1, THOC2, ENSG00000232412, ENOX2, MBNL3,
HS6ST2, USP26, GPC4, RTL8B, RTL8A, CT55, ZNF449, ZNF75D, CROCCP1, SAGE1, CT45A10, ARHGEF6, ENSG00000291054, ZIC3, ATP11C, MAGEC1, FMR1NB, EOLA1, ENSG00000241489, EOLA1-DT, MTMR1, PRRG3, NSDHL, CETN2, ZNF185,
BCAP31, TKTL1, TEX28, FLNA, FAM3A
